MLIP (Homo sapiens): relations recorded in curated interaction databases

MLIP interacts with ABLIM2 (BioGRID) [PMID 26871637]; CHMP4B (BioGRID) [PMID 31586073]; KIF20A (BioGRID) [PMID 31586073]; LMNA (IntAct/BioGRID) [PMID 21498514]; MAPK9 (IntAct/BioGRID) [PMID 32296183]; PRC1 (BioGRID) [PMID 31586073]; REL (BioGRID) [PMID 26871637].